# RKO

Organism: Homo sapiens
Source: Harmonizome dataset Klijn et al., Nat. Biotechnol., 2015 Cell Line Gene Expression Profiles
Set type: cell line
Association: gene-cell line associations by differential expression of gene across cell lines
Measurement: gene expression by RNA-seq

High expression (950):
ZNF438, C9orf78, SMAGP, FKBP15, KRR1, CD274, NEMP2, ERCC1, EFL1, OPLAH, GLRX, ST6GALNAC4, DPM2, THNSL1, SNORD36A, MRPS2, NUDC, REXO4, ASB6, EXOSC2, C2CD2, SRFBP1, TEX10, SMURF2, NUP188,
SPRYD3, C1orf52, ZNF672, CMTR2, NTMT1, SLC27A4, BCL10, TRUB2, RPL7A, TOMM34, FEZ2, CIMIP2A, MTERF3, MRPL50, PMPCA, DDX31, SH3BP5L, PPID, GFPT2, UPP1, CD68, NOM1, ABCF2, PSMB7, TBC1D13,
PROCR, CDC123, MED22, TRMT6, RTF1, DCAF13, PKN3, ABITRAM, BCCIP, SMNDC1, RNF25, SNORD36C, CDC27, SET, NKX3-1, MT1X, PIERCE1, TM4SF19, TM4SF19-DYNLT2B, SNHG17, LOC100506562, SNORD36B, RPL22L1, SURF4, MRRF,
TMEM70, IPPK, S100A2, THOC6, URM1, SPOUT1, SNORD24, ST6GALNAC6, MRPL16, MIGA2, FASTKD5, SYS1-DBNDD2, CA13, LOC284023, SNORD86, TIMM23, TMEM203, ERCC3, LLPH, DBNDD2, AHSA1, TOR1A, ZEB1, EXOSC7, MUC12,
CIZ1, CAPRIN2, GNPDA1, ZMYND19, CFAP157, RBAKDN, AK1, SRR, MAPKAP1, LSMEM2, TTF1, ANGPTL4, CIBAR1, ANP32B, TMEM145, CDC37, LTK, ZNF23, DPH7, ENTPD7, ACP7, MT1E, GLIPR1, SMTN, RIDA,
NUDCD1, MTAP, SNORD68, NELFB, RABEPK, ELOC, PPM1J, ARRB2, CCT2, NOP56, HARS1, ZNF343, NAV3, MEPCE, SURF6, TTN, SNORD54, NAE1, ULBP3, SHBG, SNORA65, FBXO30, SKA3, SPRY4, EIF5AL1,
GTF3C5, S100A16, DRC9, MIR1226, NSMAF, GPR3, SNORA72, MRPS26, TOR1AIP2, TYW3, PSMD2, FPGS, KCNK7, LOC100506248, DNAJC2, PTDSS1, MGC27345, MRPL41, SNORA3B, MSANTD3, ZNF37A, BMS1, MED27, PA2G4, NUP214,
PPM1G, RBIS, COQ4, PDE12, UROD, TWNK, POP1, NOL9, CERS5, TRMT10C, USB1, SNORA3A, FBXW2, FXN, RGMB-AS1, GCFC2, RPL39, CYB5D1, DNTTIP2, EEF1AKMT1, RAC3, EXOSC6, HSD17B1, EFNB2, LOC646626,
CFAP45, YARS2, ENDOG, PRPF4, DPCD, UCK1, SNRPD1, MT2A, SSR3, BCKDK, MAST4, TCF25, BAK1, ZNF10, CDK17, KCTD5, COPRS, ATP6V1C1, TIMP1, RNF8, RAET1K, ZNF300, SLC35G1, PTGES2, GTF3C4,
GRPEL1, UTP15, SLC38A5, DNLZ, BCL2A1, NSA2, NOP2, NOCT, GLE1, CDCA4, TNFRSF10D, RGMB, GFUS, MOSPD3, TSR1, ZNF578, DDRGK1, GTPBP4, SCARF1, CDK9, SH2B3, PRXL2C, TUFM, POLR3F, LOC100507507,
COMMD5, LOC100335030, MTPAP, PNP, CUL1, FOSB, PDAP1, CRYBB2P1, RBM28, SNORD100, TMEM74B, RNFT1, DNAAF3, CORO1C, MRPL39, PEX5, PSMD5, KCNQ4, ZNF674-AS1, BCLAF1, SPHK1, ZSCAN26, PBDC1, FASTKD2, EDF1,
WASH7P, DONSON, TOP1MT, CHST5, LOC100289361, SNORD18C, HSPA4, ELOVL6, TRAF2, TMEM52, MYL6B, CENPP, FHL2, CACYBP, SLC35E4, RSRC2, NOP14, RRS1, HSPA9, KATNB1, STK4, IFITM2, RNF208, EMC8, DUSP7,
GNB2, POLR2F, RBM17, ZNF140, CSNK2A1, SNORA52, GPATCH4, PFDN2, RBM19, BATF3, ARL9, NUTF2, AXDND1, MEA1, FAM91A1, ALDH18A1, COPS7A, SNORD83A, NXF1, SPATA9, PCDHB13, MRS2, FGFBP3, COQ3, TEFM,
MIR4721, THYN1, ESCO2, EGFL7, ORC5, RILP, SNORA17B, GEM, ZBTB43, PSMD12, FLYWCH2, ANTXR2, RIOK2, PTRH1, ANO7, SENP3, HMGA1P4, NOP10, NCBP1, TUBB4B, NEK4, TXLNG, C2orf69, CDK20, MIR3682,
SNORD83B, SLC25A32, GSS, NIFK, CAPZA1, SPR, TFR2, IMPA1, IMPDH1, GTF2H4, CHRNB1, DEF8, RPUSD2, GRIN2D, WDR43, SPEF1, DNAJA1, TGS1, PIP4P2, FUBP3, MCL1, TOP1, MSI1, DUS2, PRDM12,
MT-CO1, NQO2, SRSF9, RNU7-1, NAA15, LOC100272217, SNORD34, DHX33, GSTO1, BUB3, SNORD33, LYAR, NOP14-AS1, ZNF777, MSH4, MGC16142, EXOSC4, EOGT, SNORA51, PLAUR, CCDC32, ZBTB21, RPS15, TSFM, PANK2,
STIP1, PHB2, MRTO4, PIP5KL1, NDUFAF1, MAP1LC3B2, NBN, SETX, TTC4, SURF2, C1QBP, HSPD1, GAPVD1, IPO4, ZNF286B, SNORD50A, QSOX2, S100A13, KLHL18, RPL13A, ABL1, B4GALT6, ASNSD1, PFDN5, SUPV3L1,
SNORD42A, MROH7-TTC4, SNORA68, JUN, SNORA33, MRPL37, RCC1, GTF3C6, H2BC13, UAP1, SLC18B1, PFKM, ZNF850, BBLN, PHC2, DYNC2I2, NPM3, MIR3651, PTPA, BAG2, MARS2, NCS1, EXOSC9, ZNF189, STKLD1,
SNORA84, ANKRD13C-DT, TONSL, PLK4, CAMK1, SNORD102, LINC00115, ATXN7L2, OTUD6B, HIGD1B, OXCT1, ATP6V1F, TUBA8, NDUFAF6, RPL41, POFUT3, RPL30, RIPK2, RSL1D1, MIR616, OXSM, NDUFAF5, DFFB, GNG10, NDUFC1,
VDAC3, PMPCB, AMIGO1, GLIPR1L1, IL32, NOL10, GSTM1, TAF12, TRMT44, KDSR, WDR5, MYG1, SERTAD1, CRLS1, IPO8, PUF60, ODC1, LOC100129034, ELOF1, EXTL2, MCIDAS, AASS, RNF220, RRP9, NDUFAF2,
MLKL, POP7, PNPT1, SMIM15, NUS1, METAP1, RHEBL1, SNAPC4, UTP3, SHQ1, DECR1, RPS3A, RPL7, HSPE1, TUBA1C, LY6G5C, IFRD2, ESYT1, SSBP1, CCDC136, MCM10, MRPL13, FXR2, CCDC124, MCTP1,
USP20, OTUD6B-AS1, TERF1, HCFC1R1, SELENOM, MAGOH, FABP5, SNORD51, SNORD16, PRDM4, CKS2, WDCP, FKBP11, MAP2K3, CD99P1, DRAP1, STOML2, RPUSD1, POLE3, VAC14, TMEM33, TMEM138, PPIL4, CUL2, POLR2H,
ARL2BP, ERAL1, TP53TG5, DDX28, LOC400590, EIF5A, RABL6, RAB3IP, RPS26, MND1, EID2B, MAP6D1, TNFRSF10A, AP1S1, PPP1R15A, ELL2, CHCHD6, MON1A, UBXN2B, PPP1R18, SSNA1, INTS13, DNAJC8, RRP7A, ACD,
ANKRD39, WDR37, SETD6, ATP5MJ, METTL17, TAF2, TMT1B, ISY1, NIP7, ZNF16, SIMC1, COX15, MRM3, DCTD, MGME1, MTBP, IWS1, PSMD8, MIR1291, SF3A3, HAT1, AAMP, GRINA, BST2, ZDHHC18,
CFAP298, MTFMT, PGAM5, FUCA2, CHD1, BTBD10, TIMM21, HAUS1, EEF1G, MTDH, POLR2K, SMIM30, VPS4A, REP15, NSMF, RPP38-DT, ZNF655, CIMIP2B, SKOR1, ZNF484, WDR55, OXA1L, HDAC3, TTLL13, SERPINE1,
C20orf96, GALNT6, TTI1, DLD, PA2G4P4, MT-ND5, PSME3, MAK16, DNAJB1, MIR1181, ISG20L2, DAXX, SPATA33, LOC100128361, EXO1, PSMG1, ODF2, SEC61B, CDK4, DNAJC25-GNG10, CLPP, ECPAS, RRN3, ZNF584, MRPL30,
EXOSC3, RPL36AL, RPS20, STRAP, PBX3, NSRP1, ITPR3, SNORD4A, TMEM185B, COPZ1, SNORD14B, MIR93, ZNF37BP, CLIC1, ZER1, LOC100652925, NLE1, STAMBPL1, SAAL1, RSPH4A, RPL26, RECQL4, PTPN7, ITGB1BP1, SNORD35B,
ZNF232, PWP1, CD320, AGMAT, STX10, CTSL, ESF1, COL27A1, ZNF830, HDHD5, GAR1, SNHG15, UFC1, NUP107, ERVK3-1, DNAJA2, FAAHP1, SNORD14D, GTF2IRD2P1, CBY1, SEC61A2, UBB, RHPN1-AS1, IGFBP6, SNORA71B,
POLR3K, HSPA4L, FBXO8, DCAF16, UBE2V1, GOT2, SNHG6, ZNF7, PPP1R16A, ISY1-RAB43, GPANK1, EEF1D, SLC25A38, ELAC2, SEM1, BLOC1S2, FBXO11, SMARCD3, IKZF4, TMEM242, KLHL10, ZNF442, ZNF800, EIF3H, PET117,
PSMD14, TCOF1, REEP2, MIR4271, NEIL2, SNORD26, LOC401010, AGAP2-AS1, SLC52A2, DYRK3, PARK7, PRMT1, SPRYD4, MPHOSPH10, GOLM1, CS, POLR1C, ENY2, GLTP, NPDC1, PLD6, C6orf136, KLHDC4, UBOX5-AS1, CASP2,
NRGN, LAMB3, ELAVL1, CDC25A, ITGAX, HNRNPDL, PAICS, INTS14, IL27RA, CDKL1, CFAP69, TSPYL1, IER2, OGFOD1, CSNK2A2, RPS10-NUDT3, NDUFB9, PHF5A, YWHAE, GABPB1, MAF1, TRIM72, FIBP, SLC4A8, ANKRD31,
COPS7B, CFAP36, POLE2, MAPK12, TMUB1, LYG1, MAPK8, TXNDC17, NANP, GATC, ZYX, ARIH2, BICD2, ITPKA, TRMT112, GFOD2, MPHOSPH8, EXOG, ZHX1, LOC390806, NOP16, RABGEF1, SNORD139, PI4KAP1, LRRC8C,
ANGEL2, GINS3, SSB, PPHLN1, SLC5A10, SNORD4B, AP4B1, LINC02878, POLR1B, MKLN1, RPS10, EIF3I, TOMM22, AP4B1-AS1, TOR2A, ALKBH3, MTIF2, SNRPG, RSAD1, GEMIN5, LIPT1, SELENOT, FAM120A, TRMU, AGPAT2,
KCNN4, BCAP29, HSPE1-MOB4, CTU2, SAMD15, CASP4, SFXN4, FAM131B, FKTN, HAUS2, EFNA3, AFG3L1P, NDUFS5, NUDT5, SEC16A, ST7-AS1, CTTNBP2NL, MIR1204, SLX1A, ARPC5L, LTBP2, SNU13, TNPO3, XPNPEP3, CAMK2N2,
IFI16, TRMT1, CHAC2, SLC27A5, RPL12, FAM204A, UTP23, API5, ZNF394, CCNJ, MTFR2, GUF1, HIGD1A, GNL1, TMX1, BRSK2, SNHG3, SNORD49B, RBM48, DCAF13P3, STOX1, KTI12, LETM1, HYPK, RPS4X,
ZC3H15, ZNF175, TTC12, HTATSF1P2, SNORD18A, NIFK-AS1, POLR2C, ZNF266, COQ10A, SUV39H2, SLC25A25, HNRNPF, SNORA13, DIMT1, CCDC175, KREMEN2, MCUB, UCHL5, RBM8A, INTS8, CDK2, ACTRT3, TIMM22, VPS28, ZNF562,
EIF3E, SNORA62, DSCC1, C12orf57, ZNF432, MLF2, RNF139, FAM241A, ENTR1, BEND7, POP5, TXN2, LAMTOR4, SAFB, NOS3, VAC14-AS1, EID2, SMPD5, TEX261, ZNF557, SEMA7A, TOLLIP-DT, TRIM14, SUPT20H, MED17,
DDX39B, AURKB, SNORD60, CDNF, SNORA66, ZNF205-AS1, MT-ND6, RRP1B, RPL8, NAT10, RBMXL1, SF3B6, RGS11, DPP7, PAXX, HSP90AB1, MSX1, POLR1E, LINC00852, TIGAR, ZNF234, MIER2, MRAP, SPOCD1, DGCR11

Low expression (636):
NCOR1 ZNF274 MTCH1 ALG1L1P LRRC37A3 WDTC1 NBEAL1 ELOA CDK13 SEC63 ZC3H6 FBXW8 HDAC6 HMMR PPP3CC BBS5 GPR137C DYNLT2B NAT14 VPS41 TEX30 BEND3P3 DHRS1 WWC3 GAMT
SCOC HIVEP1 LOC100131347 MIR4461 PGAM2 TNS3 TTC13 HIBCH EP300 ARL4D ELOA-AS1 DENND1B SMAD6 TNXB PYROXD2 SYT2 ZMIZ1 ADCY5 FNBP1 KHDRBS3 FGD4 EPM2AIP1 ZNF594 HINT2 CCDC92
NR1D2 GGT7 RTL8A SRD5A1 NNT PCIF1 LOC100507656 GLIPR2 FAM220A TMEM254-AS1 MSH3 MYLK4 HAX1 PKDREJ RBMS1 HSPA2 HLA-L FNDC5 CTAGE7P SYNE3 SERTAD2 TMEM254 PDLIM1 ELOVL5 BOLA1
KMO VESTAR NR3C1 MED13L GJC2 MTHFR AKAP13 STOM MARF1 FAM168B NPC1L1 PDE6D LMAN1 SKIC3 NUAK2 PRKACB MIR4315-1 PGAP3 ZNF512B NCOR2 MLANA FUT8-AS1 CILP2 LINC00847 GPNMB
MIB1 LOC100130548 NUCKS1 MPLKIP SCRN1 C10orf88 HLTF TRIOBP IL20RB MIR4712 LEPR ALG12 SEC31A ZNF532 TRAPPC6A MYLK-AS1 TCEA2 ZNRF2 FAM86JP OPN3 FMNL1 ADAM32 BEST1 FBXL2 PMS2P4
SYNM HERC1 STK11IP GATA2 MYO15B TNRC6A H6PD MYO9A MIR1281 GPR156 LOC100134822 VAMP5 MAPK8IP1 EGLN3 BSN SEMA4A FADS1 ACAD10 SLC22A20P RAB4B FTCD MIA-RAB4B MIR2277 LMBRD2 WFIKKN1
JUP RECK MXRA8 ZNF217 STARD7-AS1 PANK3 AP3D1 NF1 ZNF595 RERE ALDH3B1 TBC1D17 FMN1 TTC7B ADORA2A-AS1 ARTN HDAC4 OSBPL6 PCP2 FRK MORN3 DPY19L2P2 TMEM266 TCF7L1 VPS35
BMPR2 ZNF141 RAPGEF4 UBA2 FAM149B1 ESYT2 ANK3 RNF103 TRIM9 THAP8 ASPNAT MEGF8 NDRG2 OGDH LOC220729 RNF213 LOC729737 STARD4-AS1 MYO15A UNK CDKN1B ATXN1 ZNF688 FEM1B ATP2A3
MED20 RNF44 HEXD SLC35A5 ME1 PCDH12 GRAMD2A SPAG9 METTL23 DMXL1 TJP2 KMT2A CYTH1 WASF2 PPP3CA SNHG28 TCEA3 SNRPGP15 BICRAL CYP27A1 MLF1 CBS BICDL3P ARID5B PDPK1
LOC100132240 COX7A1 ATP2B1-AS1 MTCL2 MPP1 KLC4 EIF4EBP2 LOC100506922 FAXDC2 KCNMB3 SLC23A2 FAM86C2P PTPN13 ADCY4 ARHGEF25 SCFD1 ATMIN SANBR AQP1 NUDCD3 SMIM14 SPEG PLEKHA7 MID1 PCCA
STING1 EPHA4 ARL6IP6 MED13 CCDC120 FAM86HP PHF14 COL1A1 VPS35L ANP32A-IT1 ARL4C AKR1B1 FAM168A MIR564 COQ5 LAMB2P1 C1QTNF3-AMACR SKIL H2AJ C1QTNF6 FLJ38717 PTPN4 PTGER4 LOC100294362 BCAS3
EIF1B-AS1 ZNF75A RBM47 DAAM1 ADD3-AS1 RIN2 PFKL NKIRAS2 MUC20 MBD5 PNCK ATF2 ALG10B TCN2 ZNF586 TMT1A CMYA5 MYADML2 HEXIM2 MAP3K2 EFCAB13 PBLD BRWD3 KCTD21 ADD3
FBXO38 DMPK GALNT2 MED15 PLD3 NAGLU AMACR ZBTB41 EIF2AK3 LOC100287049 AHR NRSN2 TFPT TIGD7 LOC100506476 LRGUK OSER1-DT CHCHD5 NEDD9 ZCCHC14 LOC100506551 ZBTB14 STRN ZNF772 FSCN2
LOC642852 LAPTM4B AKIRIN2 EEFSEC KNTC1 IL12RB2 SYTL2 CXADR TIMP2 RASA4B NHS GRID2IP STC2 WASHC4 MIR4749 ZNF213-AS1 DNAAF9 GDF1 ZBED6 AFF4 SETDB1 MATN2 TSPAN13 ZNF614 ZFC3H1
GPSM2 LEMD2 SLC39A9 ALDH3B2 COMMD10 DLG1-AS1 TTC9C DHCR7 MCAM FRY ADGRG1 DLX4 MYLK SORL1 CTSF TNKS2 TAS1R3 FOXN3 RNF34 RASA4 SIK2 WBP1 FTH1 TET1 KLHL3
CLOCK LOC100129484 FUZ THBS3 SMAD3 IGIP BOD1L1 SEC16B MRPS33 NT5C2 SCYL3 BGLAP RUSF1 CELSR1 GLCCI1 COG4 SRGAP3 CACNA1G PDE4DIP SELPLG CATSPERZ FAM120C UBE3B CREBBP AMIGO2
PHKB MEGF6 MIR4442 ZNF646 CUL4B CGNL1 CHD2 FOSL2 BMF PXMP2 PMEPA1 MAPRE3 DCAF10 B4GALNT1 ADORA2A SPPL2B ARHGAP35 ST3GAL5 LINC00310 SLC25A40 LAMA3 PRCC DEPP1 LOC284600 SLC6A9
MC1R ACKR2 EIPR1 PMS2P5 ZNF592 GOLGA7B UVRAG TENT5B MRTFA TOP2A CYB561A3 C1QTNF3 PIR-FIGF PBXIP1 EXOC8 SLC25A34 ARHGAP23 TMUB2 RPA3 FBXL18 CHST6 DDIT4 ATF7 DNAH3 PIR
RAD50 HSPB6 CARF HECTD4 VKORC1L1 MTUS1 MYEF2 CRIP1 ANKRD10 TRPC1 RALGAPA1 MRPL53 LGALS3BP PMS2 FGD6 MINDY2 BACE1-AS PC LOC100507670 VMO1 SPPL2A SEPTIN9 KCTD21-AS1 DNAJB13 AP2A1
CBFA2T2 SPTBN5 ATP8A1 TREX1 SUSD5 LOC642361 GPR35 PSMG3-AS1 SMAD7 DHTKD1 MYH10 LTN1 RASSF2 CEMIP TRIM46 SCUBE3 FLJ45513 DENND2D HMGCS1 LIMS1 HERPUD2 APOLD1 ITGB2 COL16A1 SEL1L
CBY3 DCAF6 PHACTR1 NGFR PRDM2 PJA2 PRKCA GPSM3 GLDC SLC35E2A MAML2 MCTS1 FBN1 AFAP1L1 GTF2I RAP2A SUN2 CLK3 PSD3 EPN3 ZBTB22 SUSD2 SCN8A LIPT2 ACSF3
RABGAP1L ARID3C DHX58 OLFM2 BTD SNTB1 CHAC1 HHIPL2 DPYSL3 U2AF1L4 CCDC9B ZBTB5 BAIAP2L2 PRAF2 CELSR3 ADGRG2 SLC5A2 CFAP410 CCZ1 NSD1 GNPTG SLC67A1 NICN1 RGS3 MOB1B
CTNNBIP1 SHROOM3 RHOBTB3 SEMA3B PPP1R12B CNN1 ATP6V1A LOC90784 ZNF653 STX7 KHDC4 BCL9L IFT122 AP1S3 BTBD2 HUWE1 OAS1 UBAC2 NIM1K LOC100505991 ATXN10 CEP70 MRE11 COCH CDC42EP3
NAV1 ITIH4 ATRX PPP1R3F SCNN1D CHFR FAABTP KDM4A HCP5 CDIP1 MRC2 CITED2 PANK1 YIF1A MECP2 SRBD1 SLC38A12 LRP11 PRR11 FCGRT LMCD1 SYNJ2BP RINL CERS1 FCGBP
SDCCAG8 TRIM59 CREB1 QPRT NDUFB5 VPS8 CEP170 GGCX OGFOD3 HBP1 RUMY4 SNX29 D2HGDH ID2 RCOR3 USP34 TTC3 WIPF1 ATP2B1 BACE1 ZNF426 MRTFB ICE2 HPD C2orf68
TRIM68 UMAD1 LOC100289230 ZMYM2 SLC25A30 WDR11 MMAB PLEKHB1 PLEKHG4 PLLP MIB2
